GO term: 'de novo' CTP biosynthetic process
Species: Drosophila melanogaster
Database: Gene Ontology annotations
Description: The chemical reactions and pathways resulting in the formation of cytidine 5'-triphosphate (CTP) from simpler components.
Identifier: GO:0044210
Synonyms: 'de novo' cytidine 5'-triphosphate biosynthetic process
Parent terms: is a CTP biosynthetic process
Aspect: biological process
Evidence codes: IEA electronic annotation

Genes annotated directly (1):
- Ctps (CTP synthase): involved in, IEA
